mmu-miR-29a-3p (part 2 of 2)
Mus musculus, DIANA-TarBase v9

Targets supported by HITS-CLIP, continued:
Rbm39, Rbm4, Rbm45, Rbm48, Rbm5, Rbm8a, Rbpj, Rbx1, Rc3h1, Rc3h2, Rcc1, Rcor1, Rcor3, Rdh11, Rdx, Reep3, Reep4, Reep5, Rel, Relch, Repin1, Reps1, Rere, Resf1, Retreg2,
Retreg3, Rev1, Rev3l, Rexo1, Rfc3, Rfc4, Rftn1, Rfwd3, Rfx3, Rgp1, Rgs10, Rgs12, Rgs19, Rgs2, Rhob, Rhobtb3, Rhoc, Rhoq, Rhot1, Ric1, Rictor, Rif1, Rin3, Ripor2, Rit1,
Rlf, Rlim, Rmc1, Rnaseh2b, Rnaseh2c, Rnasek, Rnasel, Rnd3, Rnf103, Rnf111, Rnf113a1, Rnf114, Rnf121, Rnf128, Rnf13, Rnf138, Rnf139, Rnf14, Rnf144b, Rnf145, Rnf146, Rnf149, Rnf152, Rnf167, Rnf168,
Rnf169, Rnf19a, Rnf19b, Rnf213, Rnf220, Rnf34, Rnf38, Rnf41, Rnf6, Rnft1, Rngtt, Rnh1, Rnpepl1, Ro60, Rock1, Rock2, Rora, Rpa1, Rpe, Rpl15, Rpl22, Rpl3, Rplp0, Rplp1, Rpn2,
Rpp38, Rpp40, Rprd1b, Rprd2, Rps15a, Rps3, Rps6ka3, Rps6ka5, Rps6kb1, Rps6kc1, Rptor, Rpusd2, Rrad, Rraga, Rragb, Rragd, Rreb1, Rrm2, Rrn3, Rrp1, Rsbn1, Rsbn1l, Rsf1, Rsl1d1, Rsrc2,
Rsu1, Rtcb, Rtel1, Rtn3, Rtn4, Rttn, Rufy2, Rundc1, Rundc3b, Runx1, Runx1t1, Rusc2, Ruvbl2, Rxylt1, Ryr2, S100a13, S100pbp, S1pr1, S1pr2, S1pr4, Saal1, Sacm1l, Sacs, Safb2, Samd1,
Samd4b, Samd8, Samd9l, Samsn1, Samtor, Sap30, Saraf, Sars1, Sart1, Satb2, Saysd1, Sbno1, Sbno2, Sc5d, Scaf11, Scaf4, Scai, Scamp3, Scap, Scarb1, Scarb2, Scd1, Scd2, Scfd1, Scn5a,
Scyl1, Scyl2, Scyl3, Sdad1, Sdcbp, Sde2, Sdf4, Sdhaf4, Sdhb, Sec11a, Sec16a, Sec22b, Sec23b, Sec24a, Sec24c, Sec24d, Sec31a, Sec31b, Sec61a1, Sec63, Secisbp2, Secisbp2l, Sel1l, Selenoh, Selenoi,
Selenot, Selplg, Sema4b, Sema4d, Sema7a, Senp1, Senp5, Senp6, Senp7, Sepsecs, Septin1, Septin11, Septin7, Serbp1, Sergef, Serinc1, Serinc3, Serinc5, Serpina3g, Serpinb6a, Sertad1, Sertad2, Sertad3, Sesn1, Sesn3,
Sestd1, Setbp1, Setd1a, Setd1b, Setd2, Setd5, Setd7, Setdb1, Setx, Sf1, Sf3a1, Sf3a2, Sf3b1, Sf3b2, Sf3b3, Sf3b6, Sfpq, Sft2d1, Sft2d1rt, Sft2d3, Sfxn1, Sfxn3, Sgk1, Sgk3, Sgms1,
Sgo2a, Sgpp1, Sgtb, Sh2b3, Sh2d2a, Sh3bgrl, Sh3bgrl3, Sh3bp2, Sh3bp5, Sh3bp5l, Sh3gl3, Sh3glb1, Sh3kbp1, Sh3pxd2b, Shb, Shcbp1, Shisa5, Shld2, Shmt2, Shprh, Shq1, Shtn1, Siae, Siah2, Sidt2,
Sigirr, Siglec1, Sik1, Sik3, Sike1, Sin3a, Sipa1, Sipa1l1, Sipa1l3, Siral2, Sirpa, Sirt1, Sirt5, Sirt7, Sit1, Six5, Ska2, Ski, Skic3, Skida1, Sla, Slc12a2, Slc12a4, Slc12a6, Slc12a9,
Slc15a4, Slc16a3, Slc17a6, Slc20a1, Slc20a2, Slc23a2, Slc25a1, Slc25a13, Slc25a20, Slc25a22, Slc25a24, Slc25a28, Slc25a3, Slc25a32, Slc25a36, Slc25a4, Slc25a46, Slc25a5, Slc25a51, Slc26a2, Slc28a2b, Slc2a1, Slc2a3, Slc30a5, Slc30a7,
Slc30a9, Slc31a1, Slc35a1, Slc35a2, Slc35a4, Slc35b1, Slc35b3, Slc35b4, Slc35d1, Slc35e1, Slc35f6, Slc35h1, Slc36a2, Slc37a2, Slc37a3, Slc38a1, Slc38a2, Slc39a4, Slc39a6, Slc39a7, Slc3a2, Slc41a1, Slc41a2, Slc43a2, Slc43a3,
Slc44a1, Slc44a2, Slc4a11, Slc4a2, Slc4a7, Slc50a1, Slc5a3, Slc6a6, Slc6a8, Slc72a1, Slc7a6, Slc7a8, Slc8a1, Slc9a8, Slco4a1, Slf1, Slf2, Slfn1, Slfn5, Slk, Slmap, Smad3, Smad4, Smad5, Smad6,
Smad7, Smap1, Smarca4, Smarca5, Smarcad1, Smarcc2, Smc1a, Smc3, Smc4, Smc5, Smc6, Smchd1, Smcr8, Smg1, Smg7, Smim12, Smim13, Smim19, Smox, Smpd2, Smpdl3a, Smtnl2, Smu1, Smug1, Smurf1,
Smurf2, Snap23, Snap29, Snd1, Snn, Snrk, Snrnp27, Snrpa1, Snrpb, Snrpd1, Snrpd2, Snx1, Snx13, Snx16, Snx17, Snx18, Snx2, Snx20, Snx25, Snx4, Snx5, Soat1, Sobp, Socs1, Socs3,
Socs4, Socs5, Socs6, Socs7, Sod2, Son, Sorl1, Sort1, Sos1, Sos2, Sp1, Sp100, Sp3, Sp4, Spacdr, Spast, Spata6, Spdl1, Speg, Spen, Spg11, Spi1, Spin4, Spint2, Spns1,
Spop, Spp1, Sppl2a, Sppl3, Spred1, Spred2, Spry1, Spry2, Spryd4, Spsb1, Sptan1, Sptb, Sptbn1, Sptlc1, Spty2d1, Sqle, Sqstm1, Srcap, Srebf2, Srf, Srgap2, Srp19, Srp68, Srp72, Srpk2,
Srpra, Srrm2, Srrt, Srsf1, Srsf11, Srsf2, Srsf7, Ssb, Ssh1, Ssh2, Ssh3, Ssna1, Ssr3, Ssrp1, St18, St3gal1, St3gal5, St6gal1, St8sia4, Stag1, Stag2, Stard7, Stat3, Stat4, Stat5b,
Stat6, Stau1, Stim1, Stim2, Sting1, Stip1, Stk10, Stk17b, Stk35, Stk38, Stk38l, Stk39, Stk4, Stk40, Stradb, Strap, Strbp, Strip2, Strn3, Strn4, Stt3a, Stx11, Stx12, Stx16, Stx17,
Stx7, Stxbp2, Stxbp3, Stxbp5, Sucla2, Suclg2, Suco, Sufu, Sugp1, Sugp2, Sulf2, Sun2, Suox, Supt16, Supt5, Supt7l, Surf4, Susd6, Suv39h1, Suz12, Svil, Swi5, Sympk, Syncrip, Syne1,
Synj1, Syvn1, Szrd1, Tab1, Tab2, Tacc1, Tacc2, Tacc3, Taco1, Tada1, Taf1, Taf10, Taf12, Taf3, Taf5, Taf5l, Taf7, Taf9, Tagln2, Tanc1, Tanc2, Taok1, Taok2, Taok3, Tap1,
Tap2, Tarbp1, Tardbp, Tars2, Tasor, Tasor2, Tasp1, Tax1bp1, Tbc1d1, Tbc1d10a, Tbc1d10b, Tbc1d10c, Tbc1d13, Tbc1d14, Tbc1d20, Tbc1d22b, Tbc1d24, Tbc1d2b, Tbc1d5, Tbc1d7, Tbc1d8b, Tbcd, Tbce, Tbcel, Tbck,
Tbk1, Tbl1xr1, Tbl2, Tbl3, Tbrg4, Tbx21, Tcf25, Tcf4, Tcirg1, Tcp1, Tcp11l2, Tdrd7, Tead4, Tedc1, Tef, Tent5a, Tep1, Terf2ip, Tes, Tet1, Tex10, Tex30, Tfg, Tfrc, Tgfbi,
Tgfbr1, Tgif1, Tgif2, Tgm2, Tgoln1, Thada, Themis, Thoc2, Thoc5, Thoc7, Thumpd1, Tiam1, Tigd2, Timeless, Timm10, Timm17a, Timm44, Timm8b, Tiprl, Tjap1, Tkfc, Tlcd1, Tle3, Tle4, Tle5,
Tlk1, Tln1, Tlr4, Tm2d1, Tm6sf1, Tm9sf1, Tm9sf2, Tm9sf3, Tmbim4, Tmc6, Tmc8, Tmcc1, Tmco6, Tmed10, Tmed3, Tmed4, Tmed9, Tmeff1, Tmem101, Tmem127, Tmem131, Tmem135, Tmem147, Tmem167, Tmem167b,
Tmem168, Tmem170b, Tmem179b, Tmem183a, Tmem184b, Tmem184c, Tmem185b, Tmem186, Tmem203, Tmem209, Tmem218, Tmem229b, Tmem234, Tmem245, Tmem248, Tmem250, Tmem33, Tmem38a, Tmem39a, Tmem50a, Tmem50b, Tmem59, Tmem60, Tmem63b, Tmem64,
Tmem65, Tmem70, Tmem87a, Tmf1, Tmod3, Tmpo, Tmtc1, Tmtc2, Tmtc3, Tmx1, Tnf, Tnfaip3, Tnfaip8, Tnfrsf18, Tnfrsf1a, Tnfrsf26, Tnfrsf4, Tnfsf11, Tnik, Tnks, Tnks2, Tnpo1, Tnpo2, Tnpo3, Tnrc18,
Tnrc6b, Tnrc6c, Tns1, Tns3, Tob2, Toe1, Togaram1, Tollip, Tomm34, Tomm40l, Tomm70a, Top2a, Top2b, Topors, Tor1aip1, Tor1aip2, Tor1b, Tor4a, Tox, Tox4, Tpcn1, Tpd52, Tpk1, Tpm4, Tpp2,
Tpr, Tprg1l, Tprkb, Tpst2, Tpx2, Tra2a, Traf2, Traf3, Traf6, Trafd1, Trak1, Trak2, Tram1, Tram2, Trap1, Trappc10, Trappc11, Trappc13, Trappc2l, Trappc5, Trappc8, Trappc9, Trdmt1, Trdn, Treml2,
Trib1, Trib2, Trim21, Trim23, Trim24, Trim25, Trim28, Trim33, Trim35, Trim37, Trim41, Trim44, Trim63, Trio, Trip10, Trip11, Trip12, Trip13, Trmt10a, Trp53inp1, Trpc4ap, Trpm7, Trps1, Trrap, Tsc22d1,
Tsc22d2, Tsc22d3, Tsg101, Tshz1, Tsn, Tspan13, Tspan14, Tspan2, Tspo, Tspyl2, Tsr3, Tstd3, Ttc14, Ttc17, Ttc27, Ttc3, Ttc32, Ttc39b, Ttc5, Ttc7b, Tti1, Ttll12, Ttll4, Ttn, Ttyh3,
Tuba1a, Tuba1b, Tubb2a, Tubb6, Tubd1, Tube1, Tubgcp5, Tusc1, Tusc2, Tut1, Tut4, Tut7, Twf1, Twsg1, Txlng, Txn1, Txn2, Txndc11, Txndc15, Txndc17, Txndc5, Txnip, Txnrd1, U2surp, Uaca,
Uba1, Uba6, Ubap2, Ubap2l, Ubash3a, Ubc, Ube2c, Ube2d3, Ube2i, Ube2j1, Ube2k, Ube2o, Ube2q1, Ube2z, Ube3a, Ube3b, Ube3c, Ube4a, Ube4b, Ubfd1, Ubl4a, Ubl5, Ubn1, Ubn2, Ubp1,
Ubqln2, Ubr2, Ubr4, Ubr5, Ubxn2b, Ubxn4, Uck2, Ucp2, Ufl1, Ugcg, Uggt1, Ugp2, Ugt1a7c, Uhmk1, Uhrf1, Uhrf2, Ulk2, Unc13b, Unc45a, Unc45b, Unc50, Unc93b1, Unk, Upf1, Upf2,
Upf3b, Upp1, Uqcrc1, Uqcrc2, Uqcrfs1, Urod, Uros, Usf1, Usf3, Uso1, Usp13, Usp14, Usp15, Usp19, Usp24, Usp25, Usp28, Usp33, Usp34, Usp36, Usp38, Usp39, Usp40, Usp42, Usp47,
Usp49, Usp7, Usp8, Usp9x, Uspl1, Utp14b, Utp15, Utp18, Utp20, Utp23, Utp25, Utp3, Utrn, Uvrag, Vapb, Vcl, Vcpip1, Vdac1, Vdac2, Vegfa, Vezf1, Vgll4, Virma, Vkorc1, Vkorc1l1,
Vma22, Vps11, Vps13a, Vps13b, Vps13c, Vps13d, Vps16, Vps18, Vps25, Vps26b, Vps29, Vps33b, Vps35, Vps37b, Vps37c, Vps4b, Vps50, Vps51, Vps54, Vps9d1, Vta1, Vti1b, Vwa8, Wac, Wapl,
Wars1, Wasf2, Washc3, Washc4, Wasl, Wbp11, Wbp1l, Wbp2, Wdfy1, Wdfy3, Wdfy4, Wdr1, Wdr11, Wdr13, Wdr26, Wdr33, Wdr37, Wdr4, Wdr41, Wdr44, Wdr59, Wdr6, Wdr73, Wdr76, Wdr77,
Wdr81, Wdr82, Wdr89, Wdr91, Wdtc1, Wee1, Wipf1, Wipi1, Wiz, Wnk1, Wnt10b, Wnt9b, Wrn, Wsb1, Wwp1, Wwp2, Xbp1, Xiap, Xirp1, Xpc, Xpnpep1, Xpnpep3, Xpo1, Xpo6, Xpo7,
Xrcc4, Xrcc6, Xrn1, Xtbd1, Xylt1, Yap1, Yars1, Ybey, Yes1, Yif1b, Yipf2, Yipf4, Yipf5, Yipf6, Ykt6, Ylpm1, Yme1l1, Yod1, Ypel2, Ypel3, Ypel5, Yrdc, Ythdc1, Ythdf1, Ythdf2,
Ythdf3, Ywhab, Ywhae, Ywhag, Ywhah, Ywhaz, Yy1, Zap70, Zbed6, Zbtb11, Zbtb14, Zbtb18, Zbtb20, Zbtb34, Zbtb37, Zbtb38, Zbtb39, Zbtb41, Zbtb42, Zbtb44, Zbtb7b, Zbtb9, Zc3h12c, Zc3h12d, Zc3h13,
Zc3h4, Zc3h6, Zc3hav1, Zc3hc1, Zcchc2, Zcchc3, Zcchc7, Zdhhc12, Zdhhc13, Zdhhc15, Zdhhc17, Zdhhc2, Zdhhc20, Zdhhc21, Zdhhc5, Zdhhc9, Zeb1, Zeb2, Zer1, Zfand5, Zfhx3, Zfp106, Zfp113, Zfp148, Zfp169,
Zfp207, Zfp217, Zfp26, Zfp275, Zfp277, Zfp281, Zfp292, Zfp318, Zfp319, Zfp322a, Zfp362, Zfp367, Zfp36l1, Zfp384, Zfp395, Zfp451, Zfp456, Zfp46, Zfp462, Zfp512, Zfp512b, Zfp516, Zfp518a, Zfp53, Zfp592,
Zfp597, Zfp608, Zfp622, Zfp638, Zfp644, Zfp646, Zfp652, Zfp703, Zfp704, Zfp706, Zfp707, Zfp729b, Zfp758, Zfp770, Zfp787, Zfp800, Zfp81, Zfp827, Zfp831, Zfp871, Zfp948, Zfr, Zfta, Zfx, Zfyve16,
Zfyve26, Zgpat, Zhx1, Zhx3, Zkscan1, Zkscan17, Zkscan3, Zkscan7, Zmat3, Zmiz1, Zmym2, Zmym3, Zmym4, Zmynd11, Zmynd8, Znfx1, Znrf1, Znrf3, Zranb1, Zscan26, Zscan29, Zswim3, Zswim8, Zxdb, Zxdc,
Zyx, Zzef1, Zzz3

Targets supported by HITS-CLIP, Microarrays (124):
Arl5b Gde1 Spryd3 Klhl42 Creb1 Ankrd52 Nudcd2 Atxn7l3b Abhd13 Sprtn Cyb561a3 Cdk6 Septin2 Zbtb5 Entpd7 Dcp2 Gk5 Erp29 Prdx3 Elmod2 Bak1 Kctd5 C1qtnf6 Haus6 Col5a1
Dock11 Vldlr Vamp3 Lpar6 Rras2 Blmh Trib3 Klhdc3 Rmnd5a Ostc Parvb Plxna1 Slc16a1 Parg Slc39a1 Ppic Xpot Cinp Mapk6 Cox11 Plau Ssr2 Phf5a Usp37 Cdkn2c
Ptdss1 Ccni Usb1 Mapk14 Itpripl2 Gtf2e2 Srd5a1 Casp7 Skp2 Ldlrap1 Sh3gl1 Larp4b Rap2a Frrs1 H1f2 Rpia Arrdc3 Strn Casp2 Mmp15 Eif2b1 Kyat3 Taf13 Elf2 Zfp282
Serpinh1 Inpp5a Pclaf Adam19 Ppm1g Map4k4 Maz Snx8 Ubac1 Fubp1 Tet2 Lage3 Bpnt2 Slc7a1 Arnt Rnf217 Atp10a Rimoc1 Adam17 Mfap3 Dera Zfp41 Col4a1 Rap1gds1 Pde7a
Naa40 Mgat4b Plekha1 Cdca7 Atp6v1a Ndst1 Ppid Mafg Ccnd2 Tmem87b Tmem164 Zfp280b Sh3pxd2a Bora Amer1 H1f5 Bdh1 Tet3 Elovl5 Zfp568 Ndc1 P3h1 Cisd1 Chic2

Targets supported by HITS-CLIP, Microarrays, qCLASH (7):
- Atad2b (ATPase family, AAA domain containing 2B)
- Nit2 (nitrilase family, member 2)
- Kctd3 (potassium channel tetramerisation domain containing 3)
- Kmt5c (lysine methyltransferase 5C)
- Slc71a2 (solute carrier family 71 member 2)
- Narf (nuclear prelamin A recognition factor)
- Phf10 (PHD finger protein 10)

Targets supported by HITS-CLIP, Microarrays, qPCR (1):
Dnmt3a

Targets supported by HITS-CLIP, qCLASH (73):
- Ahcyl1 (S-adenosylhomocysteine hydrolase-like 1)
- Ankrd28 (ankyrin repeat domain 28)
- Atm (ataxia telangiectasia mutated)
- Atxn3 (ataxin 3)
- Birc6 (baculoviral IAP repeat-containing 6)
- Btg2 (BTG anti-proliferation factor 2)
- Cav2 (caveolin 2)
- Ccnj (cyclin J)
- Ccnt2 (cyclin T2)
- Clic1 (chloride intracellular channel 1)
- Cltc (clathrin heavy chain)
- Col1a2 (collagen, type I, alpha 2)
- Ddx3x (DEAD box helicase 3, X-linked)
- Dgkd (diacylglycerol kinase, delta)
- Dhrs1 (dehydrogenase/reductase 1)
- Dock2 (dedicator of cyto-kinesis 2)
- Dot1l (DOT1 like histone lysine methyltransferase)
- Dusp2 (dual specificity phosphatase 2)
- Eef2 (eukaryotic translation elongation factor 2)
- Egr1 (early growth response 1)
- Eif3a (eukaryotic translation initiation factor 3, subunit A)
- Eif3c (eukaryotic translation initiation factor 3, subunit C)
- Fan1 (FANCD2/FANCI-associated nuclease 1)
- Fem1b (fem 1 homolog b)
- Fnbp4 (formin binding protein 4)
- Frat2 (frequently rearranged in advanced T cell lymphomas 2)
- Gars1 (glycyl-tRNA synthetase 1)
- Git2 (GIT ArfGAP 2)
- Hnrnpu (heterogeneous nuclear ribonucleoprotein U)
- Ifrd2 (interferon-related developmental regulator 2)
- Ipo7 (importin 7)
- Ireb2 (iron responsive element binding protein 2)
- Kdm5b (lysine demethylase 5B)
- Kdm6b (KDM1 lysine (K)-specific demethylase 6B)
- Knop1 (lysine rich nucleolar protein 1)
- Lamc1 (laminin, gamma 1)
- Mcl1 (myeloid cell leukemia sequence 1)
- Med13 (mediator complex subunit 13)
- Metap2 (methionine aminopeptidase 2)
- Mettl16 (methyltransferase 16, N6-methyladenosine)
- Mnt (max binding protein)
- Nasp (nuclear autoantigenic sperm protein (histone-binding))
- Npm1 (nucleophosmin 1)
- Nrdc (nardilysin convertase)
- Nucleolin (nucleolin multifunctional protein)
- Pank3 (pantothenate kinase 3)
- Phf20l1 (PHD finger protein 20-like 1)
- Pop4 (processing of precursor 4, ribonuclease P/MRP family, (S. cerevisiae))
- Ppp3cb (protein phosphatase 3, catalytic subunit, beta isoform)
- Prkd2 (protein kinase D2)
- Rb1 (RB transcriptional corepressor 1)
- Rcc2 (regulator of chromosome condensation 2)
- Rest (RE1-silencing transcription factor)
- Rfx7 (regulatory factor X, 7)
- Rps20 (ribosomal protein S20)
- Rrm1 (ribonucleotide reductase M1)
- Sft2d2 (SFT2 domain containing 2)
- Smarcc1 (SWI/SNF related BAF chromatin remodeling complex subunit C1)
- Smc2 (structural maintenance of chromosomes 2)
- Snrnp200 (small nuclear ribonucleoprotein 200 (U5))
- Srpk1 (serine/arginine-rich protein specific kinase 1)
- Ss18 (SS18, subunit of BAF chromatin remodeling complex)
- Tkt (transketolase)
- Tmem38b (transmembrane protein 38B)
- Tnrc6a (trinucleotide repeat containing 6a)
- Tpm1 (tropomyosin 1, alpha)
- Tubb5 (tubulin, beta 5 class I)
- Ubr1 (ubiquitin protein ligase E3 component n-recognin 1)
- Uri1 (URI1, prefoldin-like chaperone)
- Xrn2 (5'-3' exoribonuclease 2)
- Ybx3 (Y box protein 3)
- Zfp36 (zinc finger protein 36)
- Zfp91 (zinc finger protein 91)

Targets supported by HITS-CLIP, qPCR (3):
- Pxdn (peroxidasin)
- Igf1 (insulin-like growth factor 1)
- Ing4 (inhibitor of growth family, member 4)

Targets supported by Microarrays (84):
- Zfp664 (zinc finger protein 664)
- Glrx5 (glutaredoxin 5)
- Tnfrsf1b (tumor necrosis factor receptor superfamily, member 1b)
- Ctnnbip1 (catenin beta interacting protein 1)
- Wdr45b (WD repeat domain 45B)
- Lyar (Ly1 antibody reactive clone)
- Cop1 (COP1, E3 ubiquitin ligase)
- Dhcr7 (7-dehydrocholesterol reductase)
- Dram1 (DNA-damage regulated autophagy modulator 1)
- Col5a2 (collagen, type V, alpha 2)
- Vps4a (vacuolar protein sorting 4A)
- Smim3 (small integral membrane protein 3)
- Kcnk5 (potassium channel, subfamily K, member 5)
- Errfi1 (ERBB receptor feedback inhibitor 1)
- Adm2 (adrenomedullin 2)
- Cerk (ceramide kinase)
- Wwtr1 (WW domain containing transcription regulator 1)
- Col1a1 (collagen, type I, alpha 1)
- Chn2 (chimerin 2)
- Msx1 (msh homeobox 1)
- H2ac4 (H2A clustered histone 4)
- Ier2 (immediate early response 2)
- Peds1 (plasmanylethanolamine desaturase 1)
- Agpat5 (1-acylglycerol-3-phosphate O-acyltransferase 5)
- Upk1b (uroplakin 1B)
- Camsap1 (calmodulin regulated spectrin-associated protein 1)
- Slc7a3 (solute carrier family 7 (cationic amino acid transporter, y+ system), member 3)
- Slc35f5 (solute carrier family 35, member F5)
- Lsm6 (LSM6 homolog, U6 small nuclear RNA and mRNA degradation associated)
- Ctps1 (cytidine 5'-triphosphate synthase 1)
- Psat1 (phosphoserine aminotransferase 1)
- Nkiras2 (NFKB inhibitor interacting Ras-like protein 2)
- Chac1 (ChaC, cation transport regulator 1)
- Glp1r (glucagon-like peptide 1 receptor)
- Golga7 (golgin A7)
- Pck2 (phosphoenolpyruvate carboxykinase 2 (mitochondrial))
- Prkci (protein kinase C, iota)
- Polr2d (polymerase (RNA) II (DNA directed) polypeptide D)
- Cth (cystathionine gamma lyase)
- Kdelr3 (KDEL (Lys-Asp-Glu-Leu) endoplasmic reticulum protein retention receptor 3)
- Pdgfa (platelet derived growth factor, alpha)
- Abcb6 (ATP-binding cassette, sub-family B member 6)
- Agpat4 (1-acylglycerol-3-phosphate O-acyltransferase 4)
- Pus7l (pseudouridylate synthase 7-like)
- Ung (uracil DNA glycosylase)
- E2f2 (E2F transcription factor 2)
- Agk (acylglycerol kinase)
- Trim47 (tripartite motif-containing 47)
- Cav3 (caveolin 3)
- Vapa (vesicle-associated membrane protein, associated protein A)
- Cpsf4 (cleavage and polyadenylation specific factor 4)
- Col4a2 (collagen, type IV, alpha 2)
- Tmem45a (transmembrane protein 45a)
- Pfdn4 (prefoldin 4)
- Epha3 (Eph receptor A3)
- Uprt (uracil phosphoribosyltransferase)
- Coa5 (cytochrome C oxidase assembly factor 5)
- Dctpp1 (dCTP pyrophosphatase 1)
- Cops5 (COP9 signalosome subunit 5)
- Tacstd2 (tumor-associated calcium signal transducer 2)
- Ptpa (protein phosphatase 2 protein activator)
- Kctd20 (potassium channel tetramerisation domain containing 20)
- Mcpt8 (mast cell protease 8)
- Eif4h (eukaryotic translation initiation factor 4H)
- Dhrs13 (dehydrogenase/reductase 13)
- Fbn1 (fibrillin 1)
- Tmem18 (transmembrane protein 18)
- Serf1 (small EDRK-rich factor 1)
- Ei24 (etoposide induced 2.4 mRNA)
- Ankrd27 (ankyrin repeat domain 27)
- Efna2 (ephrin A2)
- Tlk2 (tousled-like kinase 2 (Arabidopsis))
- Areg (amphiregulin)
- Habp4 (hyaluronic acid binding protein 4)
- Efnb2 (ephrin B2)
- Foxred1 (FAD-dependent oxidoreductase domain containing 1)
- Mb21d2 (Mab-21 domain containing 2)
- Cdc23 (CDC23 cell division cycle 23)
- Poglut2 (protein O-glucosyltransferase 2)
- Hacd1 (3-hydroxyacyl-CoA dehydratase 1)
- Mmp2 (matrix metallopeptidase 2)
- Rad54l (RAD54 like (S. cerevisiae))
- Triap1 (TP53 regulated inhibitor of apoptosis 1)
- Mrpl50 (mitochondrial ribosomal protein L50)

Targets supported by Microarrays, qCLASH (2):
Col3a1, Ifi30

Targets supported by qCLASH (42):
- Hnrnpa3 (heterogeneous nuclear ribonucleoprotein A3)
- Slc25a38 (solute carrier family 25, member 38)
- Ccdc88a (coiled coil domain containing 88A)
- Rplp2 (ribosomal protein lateral stalk subunit P2)
- Phgdh (3-phosphoglycerate dehydrogenase)
- Slc25a33 (solute carrier family 25, member 33)
- Or4f14b (olfactory receptor family 4 subfamily F member 14B)
- Rps27a (ribosomal protein S27A)
- Rab11b (RAB11B, member RAS oncogene family)
- Slc7a5 (solute carrier family 7 (cationic amino acid transporter, y+ system), member 5)
- Gtf3c3 (general transcription factor IIIC, polypeptide 3)
- Ammecr1 (AMMECR nuclear protein 1)
- Atf4 (activating transcription factor 4)
- Tdg (thymine DNA glycosylase)
- Prkcb (protein kinase C, beta)
- Rapgefl1 (Rap guanine nucleotide exchange factor (GEF)-like 1)
- Eef1b2 (eukaryotic translation elongation factor 1 beta 2)
- Dynlt1c (dynein light chain Tctex-type 1C)
- Gpaa1 (GPI anchor attachment protein 1)
- Erh (ERH mRNA splicing and mitosis factor)
- Gapdh (glyceraldehyde-3-phosphate dehydrogenase)
- Anp32b (acidic nuclear phosphoprotein 32 family member B)
- Lmbr1l (limb region 1 like)
- Cd69 (CD69 antigen)
- Fus (fused in sarcoma)
- Sez6l (seizure related 6 homolog like)
- Dvl2 (dishevelled segment polarity protein 2)
- Rps11 (ribosomal protein S11)
- Col4a5 (collagen, type IV, alpha 5)
- Dhx36 (DEAH-box helicase 36)
- Eif4a1 (eukaryotic translation initiation factor 4A1)
- Slc38a12 (solute carrier family 38 member 12)
- Gtf2a1 (general transcription factor II A, 1)
- Lrrtm4 (leucine rich repeat transmembrane neuronal 4)
- Ssr1 (signal sequence receptor, alpha)
- Or5w19 (olfactory receptor family 5 subfamily W member 19)
- Taf1d (TATA-box binding protein associated factor, RNA polymerase I, D)
- Arid3a (AT-rich interaction domain 3A)
- Hmgn5 (high-mobility group nucleosome binding domain 5)
- Eef1g (eukaryotic translation elongation factor 1 gamma)
- Mars1 (methionine-tRNA synthetase 1)
- Derl1 (Der1-like domain family, member 1)

Targets supported by qPCR (5):
- Adamts2 (ADAM metallopeptidase with thrombospondin type 1 motif 2)
- Dnmt3b (DNA methyltransferase 3B)
- Fstl1 (follistatin-like 1)
- Igf2bp2 (insulin-like growth factor 2 mRNA binding protein 2)
- Il1rap (interleukin 1 receptor accessory protein)
